Organism: Rattus norvegicus
Source: Gene Ontology annotations
Aspect: biological process
Evidence codes: ISO sequence orthology; ISS sequence or structural similarity

Genes annotated directly (1):
- Slc2a5 (solute carrier family 2 member 5): involved in, ISS; ISO

Further genes annotated to more specific terms (58):
Ace, Ace2, Ace3, Adra1a, Adra1b, Adra1d, Adrb1, Adrb2, Adrb3, Agt, Agtr1a, Agtr1b, Agtr2, Anpep, Atp6ap2, Avpr1a, Avpr1b, Cartpt, Chrm3, Comt, Corin, Cpa3, Cyba, Cyp11b3, Drd3,
Drd5, Ece1, Edn1, Edn2, Edn3, Ednrb, Enpep, G6pd, Hsd11b2, Kcnn4, Mas1, Mif, Mme, Mrgprd, Ndst2, Nkx2-1, Nos3, Nox1, Nr3c2, Pcsk5, Piezo2, Prcp, Prep, Rasl10b, Ren,
Rhoa, Rps6ka2, Rrad, Serpinf2, Sod2, Sucnr1, Tacr1, Tpm1

GO term: regulation of systemic arterial blood pressure mediated by a chemical signal
The regulation of blood pressure mediated by biochemical signaling: hormonal, autocrine or paracrine.
Identifier: GO:0003044
Synonyms: blood pressure regulation mediated by a chemical signal
Parent terms: is a regulation of systemic arterial blood pressure
Child terms with annotated genes: regulation of systemic arterial blood pressure by hormone (47); regulation of systemic arterial blood pressure by norepinephrine-epinephrine (9); regulation of systemic arterial blood pressure by neurotransmitter (3)
